Set: GUCY2C Signaling in Colorectal Cancer
Species: Homo sapiens
Database: Enrichr library Elsevier Pathway Collection
Set type: genes taking part in a curated pathway
Resource: http://www.transgene.ru/disease-pathways/

Genes (26):
TFAM, GUCA2B, PTEN, NRF1, MET, SLC2A1, TGFB1, GUCA2A, PRKG1, GUCY2C, AKT1, MAPK1, PPARGC1A, HGF, PDPK1, TGFBR1, TP53, SMAD3, CTNNB1, CCND1, FOS, JUN, CDX2, PDE5A, SRC,
MDM2
